GO term: betaine-aldehyde dehydrogenase (NAD+) activity
Species: Sus scrofa
Database: Gene Ontology annotations
Description: Catalysis of the reaction: betaine aldehyde + NAD+ + H2O = betaine + NADH + H+.
Identifier: GO:0008802
Parent terms: is a aldehyde dehydrogenase (NAD+) activity
Aspect: molecular function
Evidence codes: IEA electronic annotation

Genes annotated directly (1):
- ALDH7A1 (aldehyde dehydrogenase 7 family member A1): enables, IEA
